methylenetetrahydrofolate dehydrogenase (NADP+) activity
Caenorhabditis elegans, Gene Ontology annotations

Catalysis of the reaction: (6R)-5,10-methylene-5,6,7,8-tetrahydrofolate + NADP+ = (6R)-5,10-methenyltetrahydrofolate + NADPH.

Identifier: GO:0004488
Parent terms: is a oxidoreductase activity, acting on the CH-NH group of donors, NAD or NADP as acceptor
Aspect: molecular function
Evidence codes: IBA biological aspect of ancestor; IEA electronic annotation

Genes annotated directly (2):
- dao-3 (C-1-tetrahydrofolate synthase, cytoplasmic): enables, IEA; IBA
- K07E3.4 (formate--tetrahydrofolate ligase): enables, IEA
